Organism: Rattus norvegicus
Source: DrugCentral

Targets (17):
- Faah (fatty acid amide hydrolase): pIC50 4.85; enzyme
- Gabra1 (gamma-aminobutyric acid type A receptor subunit alpha 1): pIC50 5.4; ion channel
- Gabra2 (gamma-aminobutyric acid type A receptor subunit alpha 2): pIC50 5.4; ion channel
- Gabra3 (gamma-aminobutyric acid type A receptor subunit alpha 3): pIC50 5.4; ion channel
- Gabra4 (gamma-aminobutyric acid type A receptor subunit alpha 4): pIC50 5.4; ion channel
- Gabra5 (gamma-aminobutyric acid type A receptor subunit alpha 5): pIC50 5.4; ion channel
- Gabra6 (gamma-aminobutyric acid type A receptor subunit alpha6): pIC50 5.4; ion channel
- Gabrb1 (gamma-aminobutyric acid type A receptor subunit beta1): pIC50 5.4; ion channel
- Gabrb2 (gamma-aminobutyric acid type A receptor subunit beta 2): pIC50 5.4; ion channel
- Gabrb3 (gamma-aminobutyric acid type A receptor subunit beta 3): pIC50 5.4; ion channel
- Gabrd (gamma-aminobutyric acid type A receptor subunit delta): pIC50 5.4; ion channel
- Gabre (gamma-aminobutyric acid type A receptor subunit epsilon): pIC50 5.4; ion channel
- Gabrg1 (gamma-aminobutyric acid type A receptor subunit gamma 1): pIC50 5.4; ion channel
- Gabrg2 (gamma-aminobutyric acid type A receptor subunit gamma 2): pIC50 5.4; ion channel
- Gabrg3 (gamma-aminobutyric acid type A receptor subunit gamma 3): pIC50 5.4; ion channel
- Gabrp (gamma-aminobutyric acid type A receptor subunit pi): pIC50 5.4; ion channel
- Gabrq (gamma-aminobutyric acid type A receptor subunit theta): pIC50 5.4; ion channel

Compound: propofol
